# GOBP_RENAL_SYSTEM_PROCESS_INVOLVED_IN_REGULATION_OF_SYSTEMIC_ARTERIAL_BLOOD_PRESSURE

Organism: Mus musculus
Source: MSigDB 2026.2.Mm, GO biological process

renal system process involved in regulation of systemic arterial blood pressure

Members (14):
Agt, Agtr1a, Agtr2, Comt, Ednrb, F2r, F2rl1, Gja5, Kcnn4, Or51e2, Pde1c, Piezo2, Ren1, Sucnr1

Exact source: GO:0003071
